pizotifen
Homo sapiens, Probes & Drugs

Targets (33):
- DRD3 (dopamine receptor D3): biochemical pActivity 5.37
- KMT2A (lysine methyltransferase 2A): biochemical pActivity 4.75
- SLC6A2 (solute carrier family 6 member 2): biochemical pActivity 5.96
- ADRA1A (adrenoceptor alpha 1A): antagonist; biochemical pActivity 6.79; cellular pActivity 5.48
- DRD2 (dopamine receptor D2): biochemical pActivity 7.65
- HTR3A (5-hydroxytryptamine receptor 3A): biochemical pActivity 5.85
- HTR2C (5-hydroxytryptamine receptor 2C): antagonist; biochemical pActivity 8.31
- CHRM2 (cholinergic receptor muscarinic 2): antagonist; biochemical pActivity 7.23; cellular pActivity 6.91
- CNR1 (cannabinoid receptor 1): biochemical pActivity 5.78
- HRH1 (histamine receptor H1): antagonist; biochemical pActivity 8.33; cellular pActivity 7.17
- ADRA1D (adrenoceptor alpha 1D): biochemical pActivity 7.12
- SLC6A3 (solute carrier family 6 member 3): biochemical pActivity 4.87
- DRD1 (dopamine receptor D1): cellular pActivity 6.19
- HTR1B (5-hydroxytryptamine receptor 1B): antagonist
- HTR2A (5-hydroxytryptamine receptor 2A): antagonist; biochemical pActivity 8.91; cellular pActivity 7.42
- MEN1 (menin 1): biochemical pActivity 4.75
- SLC6A4 (solute carrier family 6 member 4): biochemical pActivity 5.05
- LMNA (lamin A/C): biochemical pActivity 4.85
- MAPT (microtubule associated protein tau): biochemical pActivity 4.75
- OPRK1 (opioid receptor kappa 1): biochemical pActivity 5.8
- KCNH2 (potassium voltage-gated channel subfamily H member 2): biochemical pActivity 5.64
- CHRM1 (cholinergic receptor muscarinic 1): antagonist; biochemical pActivity 7.86
- MAPK1 (mitogen-activated protein kinase 1): biochemical pActivity 4.6
- HTR1A (5-hydroxytryptamine receptor 1A): partial agonist, antagonist; biochemical pActivity 7.4; cellular pActivity 5.45
- CHRM3 (cholinergic receptor muscarinic 3): antagonist
- ADRA2A (adrenoceptor alpha 2A): antagonist; biochemical pActivity 6.24; cellular pActivity 5.4
- ADRA2C (adrenoceptor alpha 2C): antagonist; biochemical pActivity 5.68
- CACNA1C (calcium voltage-gated channel subunit alpha1 C): biochemical pActivity 4.7
- ADRA1B (adrenoceptor alpha 1B): biochemical pActivity 7.12
- HTR2B (5-hydroxytryptamine receptor 2B): antagonist; cellular pActivity 8.12
- ADRB2 (adrenoceptor beta 2): biochemical pActivity 5.24
- HTR7 (5-hydroxytryptamine receptor 7): cellular pActivity 7.6
- ADRA2B (adrenoceptor alpha 2B): antagonist; biochemical pActivity 6.29
